Gene set: Anuria
Species: Homo sapiens
Database: Harmonizome dataset DISEASES Text-mining Gene-Disease Association Evidence Scores 2025
Set type: disease
Association: gene-disease associations from automated text-mining of biomedical literature
Measurement: association by text-mining

Genes (127):
ALB, LCN2, MB, REN, CRP, ADAMTS13, ACE, F3, F2, HAVCR1, GPT, CST3, IGFBP7, HP, CKMT2, CKMT1B, CKB, CKM, PIK3C2A, AGT, CFH, ST8SIA2, STX2, IL6, PRTN3,
DGKE, FABP1, TIMP2, CFHR1, NPPB, PTH, C3, INS, CD46, CFHR3, SERPINC1, AVP, AGTR1, GPT2, PODXL, MPO, B2M, CFB, IL18, EPO, CFI, THBD, OGA, TNF, VWF,
AMBP, EXOC5, STX1A, CFHR5, ATP12A, IL1B, ATP4A, TNNI3, IL10, NPPA, CXCL8, AQP2, COL18A1, UMOD, ACE2, FGF23, CD4, MMACHC, KNG1, HERC3, CCL2, CCL14, CLU, IFNG, GOT2,
NPHS1, C5, CD8A, IL1A, CYP3A4, NPHS2, CFHR4, DDN, PPP6R3, NR3C2, MME, PLG, C4A, PLAT, CSF3, EXOC6, EDN1, FBL, CFHR2, SLC22A8, CNOT11, AGXT, IL2, HEPH, TMEM260,
SLC12A1, CD34, PKHD1, C4B, TGFB1, APOM, SERPINE1, PENK, TLR4, OR9A2, F7, DPEP1, SDC1, ICAM1, PODXL2, PLA2R1, AVPR2, RNLS, SELP, UPK3A, CC2D1A, ENO2, PXDN, TNNT2, POMC,
PXDNL, G6PD
